# midbrain-hindbrain boundary structural organization

Organism: Danio rerio
Source: FishEnrichr library Phenotype GeneRIF
Set type: genes linked to the term through PubMed papers that mention both

Genes (10):
192346, brd2a, gbx1, gbx2, grhl2b, myo1b, ogg1, ptpro, znf143b, znf219
